# PMC2909599__F1

Organism: Homo sapiens
Source: Harmonizome dataset PFOCR Pathway Figure Associations 2024
Set type: pathway
Association: protein-pathway associations extracted from figures in published literature
Measurement: association by literature curation

GLP-1 acts by means of the GLP-1-R to stimulate adenylyl cyclase (AC), and thereby cAMP production, and to activate the cAMP-binding proteins PKA and Epac (Pathway Figure Optical Character Recognition, )

Genes (10):
- FOXA2 (forkhead box A2)
- GLP1R (glucagon like peptide 1 receptor)
- BTC (betacellulin)
- GRB2 (growth factor receptor bound protein 2)
- IGF1 (insulin like growth factor 1)
- SRC (SRC proto-oncogene, non-receptor tyrosine kinase)
- FOXO1 (forkhead box O1)
- GAB1 (GRB2 associated binding protein 1)
- EGFR (epidermal growth factor receptor)
- IGF1R (insulin like growth factor 1 receptor)

Study: PMC2909599
Link: https://pfocr.wikipathways.org/figures/PMC2909599__F1.html
